VASH2
Homo sapiens, miEAA, NPInter mature

microRNAs (3):
hsa-miR-501-3p hsa-miR-665 hsa-miR-502-5p
